Gene set: C2BBe1
Species: Homo sapiens
Database: Enrichr library DepMap CRISPR GeneDependency CellLines 2023
Set type: genes whose CRISPR knockout reduces the fitness of a cancer cell line
Resource: https://depmap.org/

Genes (438):
STT3A ARF1 CRYGD SEC62 ILK MINDY2 CYB5B ARF6 VCF2 RABL2A SETD1B ATXN7L3 PRUNE1 NASP BCAR1 RTRAF NFKBIE OR4K1 NPM1 METTL1 ENSA LENG8 RNASEK HYI CXADR
CCDC12 KRAS PITRM1 NR2C2AP DUXA VASP TMEM41B NME2 GSDMA HEMK2 UFC1 AIFM1 PPP6R3 TPRKB GID4 SOS1 LRRC46 PARD6B UNC45A PCM1 STAT5A KRT8 QRSL1 SMIM3 TCERG1
H1-2 SLC25A10 STAG2 MRPL9 IPO8 LGALS9 PC PAQR6 MUC20 TBKBP1 CDC25A ZFR METTL17 RPSA CYFIP1 TUBB4B SMARCA4 CTC1 ITGAV UNC50 SLC25A28 MBTPS2 ITGB5 PTAR1 LCE1F
UBA5 SMG1 ZNF91 DPY30 CAMLG NDUFA3 RFK DDA1 SOWAHC RPL41 PDCD6 MZT2A ICE2 COQ2 GET4 SCYL1 MRPL58 KDSR INS MAP1LC3B TEAD4 EXOC8 NIPBL CEP131 BRK1
FAF2 DPM2 CCL27 BTAF1 KHSRP PRRC2A SCNM1 COG4 YAP1 TEAD3 SLC25A38 BRCA1 MIX23 MPRIP NAA35 OR1E2 PARD3 KRTAP21-1 CTAGE9 CACNB3 OR4N2 EGFR DIS3L ATF6B INTS10
CTNNA1 RNF123 HYDIN SMPD4 SSR2 RBM10 POGZ ACACA FBLIM1 HEATR3 DNLZ ATP5MC1 GCN1 NDUFA2 CHTF18 DOLK GLMN PEF1 KCTD10 FBXO11 NDUFA6 ITGB1 ARL10 ZYG11B SIGLEC11
INTS14 ANKHD1 TMEM167A MSL1 TRIM43 EFNA3 CBLL1 GOLGA8N TRIR UTP14A STX4 TIPRL OR7G2 RTTN OVCA2 ZNHIT1 VPS4A RPL13A PTK2 CYB5R4 NCOA6 SHC1 SVBP SUMO2 GRK2
LLPH AMBRA1 PHF12 RPL23A SGCA PNPO HSBP1 WDR36 ANKRD49 MCMBP USP34 TSFM C17orf58 NDUFA13 RAB10 PRKCI PLEKHM1 POLR1G C17orf75 PUM1 OR10T2 HERC2 MLX SLC4A1AP ARHGEF7
OR6C6 LMNA RPS2 ASH2L BLTP2 EPC1 SMS KIF2C GET1 HEATR6 TOR1AIP2 HID1 SPTSSA ZNF273 CIAO2A UBE2Z RSAD1 KLF5 MARK2 NDE1 COX6C THOC6 METTL15 WDR70 SPRR1B
NDUFB1 GATAD2A NCKAP1 YWHAZ TRIM61 MYBL2 HNF1B RRP36 WDR73 PRAMEF18 NDUFV1 ENO1 MCCD1 CRK RPL15 BAP1 UFL1 NAF1 FOXO3 USE1 SQLE CNOT2 INHBE FDFT1 OSBPL7
WDR26 EAF1 IDH3A NDUFS1 CALCOCO2 KLHL11 MRPL50 TNFRSF8 CC2D1B CARM1 STXBP3 PRR7 PPP6C ASNS SINHCAF VEZF1 RPL7L1 PRKAR2A ARHGAP28 SLC33A1 VEZT CBX1 SHLD2 ZNF322 PLAGL2
MICOS10 PSMG1 KRTAP5-3 PRPF39 UBE2S UBE2V1 RPS10 SAFB WDR48 TUBD1 CDH1 TMEM11 BMPR1A FAM25A CORO1C VPS29 ZRANB2 NUDT8 ID2 GIP CENPX PXN RHPN2 KATNB1 FAM50A
SLC39A10 LCE2C KIF18B TBL1XR1 SPAG5 PDZK1 DDX1 MPHOSPH8 RPL35A CEBPA ISCA1 TSLIG3B TMEM97 ERBB2 TRNAU1AP DNAJA1 CYC1 OR4D9 DPH1 TTC7A PRCC LETMD1 RPRD2 RCE1 ARID5B
TEDC2 VTN KMT2D NXT1 SPINT2 CHTF8 TOR2A POLE3 GRAP STRIP1 FADD RILP NUP58 DPH2 UFSP2 CPAMD8 EIF5AL1 GOLGA8R PTMS H4C4 RTN3 RHOF TCF7 HAPLN2 LAGE3
NUTM2A TLCD1 OR8A1 POU2F1 EEF1A1 TRUB2 HMGN1 FAM90A1 ELF2 PAGR1 HNRNPR SNRPD3 PTTG1 BRAT1 GOLGA6L6 TCF7L2 UQCR11 ZC3H13 SLC35B2 IGF1R PIGH RPL6 LSM12 PPIH DNAJB11
RAB6A MRPS26 RCC1L RAB7A ZNF706 FAM168A TADA2A TMSB10 RPL36A MYO18A RPE65 DNAH2 NIPA2 TMEM201 VPS54 VOPP1 ZNF687 RRN3 DNAJB6 CIT WDTC1 MBTD1 TEFM SEPTIN2 TSACC
SETD2 UFM1 JUP COG7 TYRO3 RPL21 SEPHS1 KEAP1 IER3IP1 UBA6 FASN GPI CENPF UBE2J2 LST1 SIGMAR1 TRIP13 IPO5 KIF14 SETDB1 INTS4 CTNNB1 IMPDH2 HAP1 CLK2
RSRC2 VPS26A RFX5 SH3BP5L QRICH1 FCGR1A GMNN TBC1D28 UMPS CNOT9 YIPF5 SACK1D TACC3
